Organism: Homo sapiens
Source: RegNetwork

Targets (1):
PDX1

Regulator: MNX1 (motor neuron and pancreas homeobox 1)
